Relations of Homo sapiens EPB41L4A-DT in curated interaction databases, through Pathway Commons

EPB41L4A-DT interacts with COPS6 (BioGRID) [PMID 21145461].